klf15
Danio rerio, FishEnrichr library GO Biological Process 2018

Set type: genes annotated to a Gene Ontology biological process

Genes (53):
- gdf7 (growth differentiation factor 7)
- gdf3 (growth differentiation factor 3)
- setd3 (SET domain containing 3, actin histidine methyltransferase)
- ss18l2 (ss18, like 2)
- gfi1b (growth factor independent 1B transcriptional repressor)
- klf2b (KLF transcription factor 2b)
- klf5l (Kruppel like factor 5 like)
- uxt (ubiquitously-expressed, prefoldin-like chaperone)
- znf281b (zinc finger protein 281b)
- klf2a (KLF transcription factor 2a)
- onecut3a (one cut homeobox 3a)
- nr1h3 (nuclear receptor subfamily 1, group H, member 3)
- nfixa (nuclear factor I/Xa)
- ncor1 (nuclear receptor corepressor 1)
- prox1a (prospero homeobox 1a)
- hif1al2 (hypoxia inducible factor 1 subunit alpha, like 2)
- elf2b (E74 like ETS transcription factor 2b)
- trim33 (tripartite motif containing 33)
- noc2l (NOC2-like nucleolar associated transcriptional repressor)
- fosl1b (FOS like 1, AP-1 transcription factor subunit b)
- msgn1 (mesogenin 1)
- ppargc1a (peroxisome proliferator-activated receptor gamma, coactivator 1 alpha)
- ankrd52b (ankyrin repeat domain 52b)
- tcf7l1b (transcription factor 7 like 1b)
- klf5b (KLF transcription factor 5b)
- gdf5 (growth differentiation factor 5)
- vrtn (vertebrae development associated)
- elf2a (E74 like ETS transcription factor 2a)
- cdk13 (cyclin dependent kinase 13)
- fosl1a (FOS like 1, AP-1 transcription factor subunit a)
- cdx4 (caudal type homeobox 4)
- nfixb (nuclear factor I/Xb)
- gdf9 (growth differentiation factor 9)
- tfdp1a (transcription factor Dp-1, a)
- ndr1 (nodal-related 1)
- bcl11ba (BCL11 transcription factor B a)
- ppargc1b (peroxisome proliferator-activated receptor gamma, coactivator 1 beta)
- klf5a (KLF transcription factor 5a)
- zc3h4 (zinc finger CCCH-type containing 4)
- tfdp1b (transcription factor Dp-1, b)
- nr1d1 (nuclear receptor subfamily 1, group d, member 1)
- cdk12 (cyclin dependent kinase 12)
- si:zfos-128g4
- mlx (MAX dimerization protein MLX)
- qrich1 (glutamine-rich 1)
- tcf7l1a (transcription factor 7 like 1a)
- nfyc (nuclear transcription factor Y, gamma)
- gdf2 (growth differentiation factor 2)
- si:ch211-207i20
- prox3 (prospero homeobox 3)
- ndr2 (nodal-related 2)
- tfcp2l1 (transcription factor CP2-like 1)
- ncor2 (nuclear receptor corepressor 2)
